Organism: Homo sapiens
Source: ChEA3 tissue library, ovary
Content: genes co-expressed with the factor in samples of this tissue

Co-expressed genes (300):
SCRIB TMEM201 TRMT61A PIGQ DGKZ C1orf159 PLXNA1 LRRC14 DGKQ ULK1 NCOR2 INTS1 ARFRP1 TMEM259 TMEM175 PTPN23 PPP1R16A BRF1 NCDN MIB2 ATN1 ADCK5 ZMIZ2 ZNF628 VPS51
ARHGAP39 MOB2 ARRDC1 FBXW5 PFKL HCFC1 ZNF512B GMPPB ARFGAP1 CICP14 GET4 HDAC10 IRAK1 GAK WASH2P ATP13A1 MAP1S EPN1 CCDC85C GPAA1 TNFRSF25 ADGRL1 LENG8 RFX1 RAI1
TELO2 RTEL1-TNFRSF6B ZNF444 MED16 POLD1 LRPAP1 KLHL25 CAPN10 GTPBP6 LRFN3 PKD1P1 PHRF1 AHDC1 ZNF598 ANAPC2 DENND4B LAMA5 FZR1 TUBGCP2 ZNF316 DMWD PCNX3 TIGD5 NELFB LIMS2
SLC2A6 MICALL2 BRAT1 WDR6 TTYH3 BRD4 SH3GL1 RECQL4 WFS1 BTBD2 LRP3 CPSF1 CRIPAK PEX10 DVL1 WDR24 ZNF707 MYPOP E4F1 ZSWIM4 CC2D1A ERF ZFTRAF1 REXO1 CORO1B
CHTF18 RAB40C ALG12 ARHGEF17 BCAR1 WASH3P NEURL4 RNF44 EFEMP2 NDOR1 RP13-608F4.5 PKD1P6 CLIP3 TEDC1 INF2 RHBDF1 CLDN3 ZDHHC8 SBF1 LLGL1 ASPNAT AKT1 NOSIP RPTOR SHARPIN
ORAI1 ABHD16B TNK2 MGRN1 AMDHD2 OVOL3 TONSL TCEA2 PYCR3 CD276 NOTCH1 ACAP3 SLC9A1 TMEM39B RABL6 VPS9D1 OSBPL7 DDX12P INPP5E SLC12A7 ANAPC5 SLC6A8 TSC2 SNX21 PNKP
IDUA RIPOR3 NPEPL1 PLEKHG5 MGAT3 BCL9L RBM38 CH507-9B2.5 CACTIN SGSM2 SCARF2 ZC3H3 RBM14 PRDM15 RP11-1212A22.1 DCAF15 GRK2 DDX41 HDAC5 PARP10 ZNF213 SLC35H1 AGRN RABEP2 RNF126
PRR12 SETD1B GATD3 CHERP SLC19A1 UCK1 TBCD SIX5 ADRM1 TOP3B NTN3 D2HGDH VEGFB TESK1 RNH1 IKBKG RHPN1 FBXL19 KIAA2013 CSK KCNT1 DNAJC5 ZBTB45P1 LFNG CEP170B
NCKIPSD SNX8 JMJD7-PLA2G4B LRWD1 FAAP100 FBXL6 PIEZO1 RBBP8NL ZNF517 MAP3K11 SH3TC1 CELSR1 ZNF324 PPP1R12C SCRN2 FASN CHFR ALDH16A1 RHBDD3 CFAP410 ZNF513 SKI COL6A2 PKN1 TMEM129
KIFC2 ZBTB46 DTX2P1 PLEC AVPR2 ADRA2C PASK QTRT1 ZSWIM9 KCNJ12 MTG1 TMEM86B HIRA UBE2O PIGL PITPNM1 HSPBP1 SELENOO WIZ GOLGA2P7 TNFRSF1A CHPF MINK1 PRKD2 MATCAP1
SCNN1D ABCA2 ESPN CCDC71 SEMA4C PTGER1 JAG2 GPR137 FOXK1 RPS6KA4 TRIM28 TBC1D10C NTMT1 ZSCAN25 FGFRL1 CTDSP1 KMT2B NAA60 TRMT2A PACS2 EMC10 PLXNB2 COL6A1 PML CNNM4
FAM193B ZBTB45 PEX16 PLEKHF1 HSF1 RBM14-RBM4 CLUH CEP131 LMTK1 PLEKHM2 TAB1 CSKMT DDX11 MEGF6 EXD3 BOP1 VWA1 PNPLA2 CCM2 RNF26 FUS XXCOS-LUCA11.5 ITGB4 KLHL26 DGCR2

Transcription factor: GLI4 (GLI family zinc finger 4)
